PMC6232835-Table 1.XLSX-Hypo 96 down-Unnamed 1
Homo sapiens, Enrichr library Rummagene signatures

Study: PMC6232835
Set type: gene sets mined from supplementary tables of open-access papers
Resource: https://rummagene.com/

Labelled down (573):
ABHD17C ACACA ACAT2 ACOT7 ACSL3 ACTN1 AGBL5 AIFM2 AIG1 ALS2 ALYREF ANKRD39 ANKRD44 ANKRD9 ANLN ANP32E ANXA5 APOBEC3B APOBEC3D APOBEC3F APOBEC3G APOBEC3H ARHGAP11A ARHGEF10 ARHGEF12
ARL4A ARSB ASAH1 ASF1B ASPM ASRGL1 ATAD2 ATL3 AURKA AURKB B3GALNT1 BARD1 BATF3 BCL2L12 BICD1 BIRC5 BLM BMP2K BRCA1 BRCA2 BRIP1 BUB1 BUB1B CALM3 CAPG
CARHSP1 CASP2 CBR3 CBX2 CBX5 CCDC15 CCDC150 CCDC28B CCDC34 CCDC85C CCDC88A CCNA2 CCNB1 CCNB2 CCNE1 CCNE2 CCNF CCR5 CD38 CD59 CDC20 CDC23 CDC25A CDC25B CDC25C
CDC42EP5 CDC45 CDC6 CDCA2 CDCA3 CDCA4 CDCA5 CDCA7 CDCA8 CDH17 CDK1 CDK2 CDK6 CDKN2A CDKN2C CDKN3 CDT1 CENPA CENPE CENPF CENPH CENPI CENPK CENPM CENPN
CENPO CENPU CENPW CEP152 CEP41 CEP43 CEP55 CEP70 CHAC2 CHAF1A CHAF1B CHEK1 CHEK2 CHTF18 CIITA CIP2A CIT CKAP2 CKAP2L CKAP5 CKS1B CKS2 CLIC4 CLSPN CMPK2
CNOT9 COQ2 COXFA4 CPAP CREB3L2 CROT CRTAP CTNNAL1 CTPS1 CYBRD1 CYP51A1 DBF4 DCLRE1B DEPDC1 DEPDC1B DHCR24 DHCR7 DHFR DHFR2 DIAPH3 DLGAP5 DMXL2 DNA2 DNAJC10 DNAJC9
DNMT1 DNMT3B DONSON DPF3 DPH3 DPH3P1 DPP4 DSCC1 DTL DTYMK DUT DYNC2I2 E2F2 E2F7 E2F8 EBP ECI1 ECT2 EME1 ENTPD1 EPB41L2 EPDR1 ERCC6L ERI2 ESCO2
ESPL1 ETHE1 EXO1 EXOG EZH2 FABP5 FABP5P3 FADS1 FADS2 FAHD2A FAHD2B FAM111A FANCD2 FANCG FANCI FANCL FAR2 FASN FBXO4 FBXO43 FBXO5 FDFT1 FDPS FEN1 FES
FGL2 FH FKBP5 FOXM1 FSD1L FUT4 FZD8 GAS1 GAS2L3 GCAT GEM GEN1 GFER GGCX GGH GINS1 GINS2 GINS3 GMNN GMPPB GNB4 GOLIM4 GOT1 GPR82 GPSM2
GTPBP8 GTSE1 GUCY1B1 H2AX H2AZ2 HADH HASPIN HAUS2 HAUS4 HAUS5 HAUS8 HEBP2 HELLS HES1 HINT2 HJURP HMGB1 HMGB2 HMGB3 HMGCR HMGCS1 HMGN1 HMMR HOXB7 HPSE
HS2ST1 HSPA2 HVCN1 HYLS1 ICMT IDH2 IFI30 IFI44 IFI44L IFT122 IL17RC IL33R INPP5F INSIG1 IVD JPT1 KATNAL1 KIF11 KIF14 KIF15 KIF18A KIF18B KIF20A KIF20B KIF22
KIF23 KIF2C KIF4A KIF4B KIFC1 KIR2DL1 KIR2DL2 KIR2DL3 KIR2DL4 KIR2DL5A KIR2DL5B KIR2DP1 KIR2DS1 KIR2DS2 KIR2DS3 KIR2DS4 KIR2DS5 KIR3DL1 KIR3DL2 KIR3DL3 KIR3DP1 KIR3DS1 KLHL18 KNL1 KNTC1
KPNA2 LAIR1 LAIR2 LANCL1 LDLR LIF LIN52 LMNB1 LMNB2 LRATD1 LRP8 LRR1 LRRC20 LST1 LYRM4 MACROH2A1 MAD2L1 MAGI3 MAGOHB MAP3K20 MASTL MBNL3 MBOAT2 MCM10 MCM4
MCM7 MCPH1 MEGF9 MELK MELTF METTL21A MKI67 MMAB MND1 MORC4 MPC1 MPV17L2 MROH1 MRPL52 MRPS15 MRPS16 MSRA MT1X MT2A MTFR2 MTHFD1 MVK MX1 MX2 MXD3
MYBL2 NABP2 NANOS1 NCAPD2 NCAPD3 NCAPG NCAPG2 NCAPH NDC80 NDUFA7 NEDD4 NEIL3 NEK2 NET1 NEURL1B NIPSNAP3A NIPSNAP3B NKX3-1 NRM NSD2 NTAQ1 NUCB2 NUCKS1 NUDT1 NUDT21
NUDT6 NUF2 NUP160 NUP37 NUSAP1 OAS1 OAS3 OIP5 ORAI2 OTULIN OXCT1 P2RY10 PAQR3 PARP2 PASK PBK PCBD2 PCLAF PDS5A PGD PHF19 PHGDH PHTF2 PIF1 PIK3R3
PIMREG PKMYT1 PLK4 PNP POC1A POGLUT3 POLA1 POLA2 POLD3 POLE2 POLQ PPP2R1B PRC1 PRIM1 PRR11 PSMG1 PSRC1 PTTG1 PTTG2 PTTG3P PURB PXMP2 PYROXD2 QPRT QTGAL
RACGAP1 RAD18 RAD51 RAD51AP1 RAD51C RAD54B RAD54L RBBP7 RBBP8 RBL1 RCBTB1 RCCD1 RDM1 RFC2 RFC3 RFC4 RFC5 RFWD3 RFX5 RGS10 RNASE6 RNASEH2A RNASEH2B RNASET2 RNF157
RPA3 RPL39L RPS6KA5 RRM1 RRM2 RUBCN RUVBL2 SAC3D1 SACK1D SAE1 SAPCD2 SAXO6 SCD SCN11A SDC4 SEC22C SELENOI SELL SGO1 SGO2 SHCBP1 SHMT1 SKA1 SKA2 SKA3
SKP2 SLC1A4 SLC25A24 SLC25A35 SLC27A2 SLC4A4 SLC4A8 SLFN11 SLFN13 SMAGP SMC2 SMC4 SORT1 SPA17 SPAG5 SPATS2L SPC24 SPC25 SPDL1 SPN SPTBN1 SQLE SREBF1 SRGAP2 STAP1
STIL STMN1 STRIP2 STYK1 SUN1 SUV39H1 SUV39H2 TACC3 TAF9B TBC1D7 TCF19 TDRKH TESC TFDP1 TFDP3 TIGIT TIMELESS TIPIN TJP2 TK1 TMEM106C TMEM135 TMEM237 TMEM97 TMPO
TMSB15A TNFSF10 TNFSF11 TOP2A TOR3A TOX2 TPM4 TPP2 TPX2 TRIM59 TRIP13 TRMT5 TROAP TSEN15 TST TTC7B TTF2 TTK TUBB3 TUBB4B TUBG1 TYMS UBALD2 UBE2C UBE2S
UBE2T UCK2 UCP2 UEVLD UHRF1 ULK4 USP13 VANGL1 VIRMA VPS50 VRK1 WDHD1 WDR76 WEE1 WWOX YEATS4 YKT6 YWHAH ZBTB24 ZCCHC10 ZNF367 ZWILCH ZWINT
